Organism: Homo sapiens
Source: miEAA, GO Annotations indirect mature

microRNAs (142):
hsa-let-7b-5p hsa-miR-101-3p hsa-miR-106a-5p hsa-miR-106b-5p hsa-miR-1245a hsa-miR-1247-3p hsa-miR-1304-3p hsa-miR-130a-3p hsa-miR-130b-3p hsa-miR-132-3p hsa-miR-146a-5p hsa-miR-17-5p hsa-miR-1827 hsa-miR-186-5p hsa-miR-193a-3p hsa-miR-19b-3p hsa-miR-200a-3p hsa-miR-200c-3p hsa-miR-20a-5p hsa-miR-20b-5p hsa-miR-21-5p hsa-miR-219a-2-3p hsa-miR-219b-3p hsa-miR-2276-3p hsa-miR-2467-3p
hsa-miR-25-3p hsa-miR-26b-5p hsa-miR-301a-3p hsa-miR-301b-3p hsa-miR-302a-3p hsa-miR-302b-3p hsa-miR-302c-3p hsa-miR-302c-5p hsa-miR-302d-3p hsa-miR-302e hsa-miR-30a-5p hsa-miR-30b-5p hsa-miR-30c-5p hsa-miR-30d-5p hsa-miR-30e-5p hsa-miR-3120-5p hsa-miR-3161 hsa-miR-3180-5p hsa-miR-3194-3p hsa-miR-32-5p hsa-miR-323a-5p hsa-miR-329-3p hsa-miR-3609 hsa-miR-3612 hsa-miR-3613-3p
hsa-miR-362-3p hsa-miR-363-3p hsa-miR-3666 hsa-miR-367-3p hsa-miR-3692-3p hsa-miR-371a-5p hsa-miR-371b-5p hsa-miR-372-3p hsa-miR-372-5p hsa-miR-373-3p hsa-miR-373-5p hsa-miR-377-5p hsa-miR-383-5p hsa-miR-3925-5p hsa-miR-3941 hsa-miR-411-5p hsa-miR-4257 hsa-miR-4295 hsa-miR-4426 hsa-miR-4427 hsa-miR-4436b-5p hsa-miR-4536-5p hsa-miR-454-3p hsa-miR-4647 hsa-miR-4662a-3p
hsa-miR-4662b hsa-miR-4680-3p hsa-miR-4705 hsa-miR-4719 hsa-miR-4765 hsa-miR-4772-5p hsa-miR-4773 hsa-miR-4775 hsa-miR-4789-3p hsa-miR-4796-3p hsa-miR-4797-5p hsa-miR-493-5p hsa-miR-495-3p hsa-miR-5001-3p hsa-miR-500b-3p hsa-miR-5187-3p hsa-miR-5197-3p hsa-miR-519a-3p hsa-miR-519b-3p hsa-miR-519c-3p hsa-miR-519d-3p hsa-miR-520a-3p hsa-miR-520a-5p hsa-miR-520b-3p hsa-miR-520c-3p
hsa-miR-520d-3p hsa-miR-520e-3p hsa-miR-525-5p hsa-miR-526b-3p hsa-miR-526b-5p hsa-miR-548ac hsa-miR-548ah-5p hsa-miR-548as-3p hsa-miR-548bb-3p hsa-miR-548d-3p hsa-miR-548h-3p hsa-miR-548l hsa-miR-548n hsa-miR-548z hsa-miR-5586-3p hsa-miR-5591-3p hsa-miR-564 hsa-miR-5688 hsa-miR-576-3p hsa-miR-578 hsa-miR-595 hsa-miR-599 hsa-miR-603 hsa-miR-6086 hsa-miR-616-5p
hsa-miR-630 hsa-miR-650 hsa-miR-6509-3p hsa-miR-6510-3p hsa-miR-6516-3p hsa-miR-660-5p hsa-miR-6778-3p hsa-miR-6796-3p hsa-miR-6836-3p hsa-miR-6888-3p hsa-miR-6890-3p hsa-miR-759 hsa-miR-8079 hsa-miR-8485 hsa-miR-92a-3p hsa-miR-92b-3p hsa-miR-93-5p

microRNA set: Gemini of coiled bodies (GO:0097504)
